PMC6607928-iovs-60-07-32 File S11.xlsx-no Change NRL Mutants-Latefoetal NRL
Homo sapiens, Enrichr library Rummagene transcription factors

Study: PMC6607928
Set type: gene sets mined from supplementary tables of open-access papers
Resource: https://rummagene.com/

Genes (33):
- KLHDC8B (kelch domain containing 8B)
- IGSF21 (immunoglobin superfamily member 21)
- GRINA (glutamate ionotropic receptor NMDA type subunit associated protein 1)
- FBRSL1 (fibrosin like 1)
- LHX3 (LIM homeobox 3)
- CMTR1 (cap methyltransferase 1)
- LINGO3 (leucine rich repeat and Ig domain containing 3)
- EPB41L5 (erythrocyte membrane protein band 4.1 like 5)
- AARS1 (alanyl-tRNA synthetase 1)
- THRB (thyroid hormone receptor beta)
- USP19 (ubiquitin specific peptidase 19)
- AKAP9 (A-kinase anchoring protein 9)
- ATXN7L3B (ataxin 7 like 3B)
- DUSP5 (dual specificity phosphatase 5)
- BAZ2A (bromodomain adjacent to zinc finger domain 2A)
- GDPD5 (glycerophosphodiester phosphodiesterase domain containing 5)
- VPS37A (VPS37A subunit of ESCRT-I)
- SLC7A5 (solute carrier family 7 member 5)
- TOB2 (transducer of ERBB2, 2)
- RAX (retina and anterior neural fold homeobox)
- CLASP2 (cytoplasmic linker associated protein 2)
- PTMS (parathymosin)
- MMD2 (monocyte to macrophage differentiation associated 2)
- UBAP1L (ubiquitin associated protein 1 like)
- RORA (RAR related orphan receptor A)
- IARS1 (isoleucyl-tRNA synthetase 1)
- SLC1A4 (solute carrier family 1 member 4)
- ABCG1 (ATP binding cassette subfamily G member 1)
- OTUB2 (OTU deubiquitinase, ubiquitin aldehyde binding 2)
- EPRS1 (glutamyl-prolyl-tRNA synthetase 1)
- AK8 (adenylate kinase 8)
- RRAGD (Ras related GTP binding D)
- TCN2 (transcobalamin 2)
